# Sertoli cell differentiation

Organism: Xenopus tropicalis
Source: Gene Ontology annotations
Aspect: biological process
Evidence codes: ISS sequence or structural similarity

The process in which a relatively unspecialized cell acquires specialized structural and/or functional features of a Sertoli cell. A Sertoli cell is a supporting cell projecting inward from the basement membrane of seminiferous tubules.

Genes annotated directly (1):
- tcf21 (transcription factor 21): acts upstream of or within, ISS

Identifier: GO:0060008
Parent terms: is a developmental process involved in reproduction; is a epithelial cell differentiation; part of male gonad development
